Transcription factor: hcp-3 (Histone H3-like centromeric protein hcp-3)
Species: Caenorhabditis elegans
Database: TransmiR v3, ChIP-seq

Level 1: binding at a predicted promoter (2):
- cel-mir-239a
- cel-mir-249
